# Neural Progenitor Cell Brain Human

Organism: Homo sapiens
Source: Enrichr library CellMarker 2024
Set type: marker genes of a cell type
Resource: http://bio-bigdata.hrbmu.edu.cn/CellMarker/

Genes (17):
- HES5 (hes family bHLH transcription factor 5)
- CENPF (centromere protein F)
- SOX11 (SRY-box transcription factor 11)
- GFAP (glial fibrillary acidic protein)
- PAX6 (paired box 6)
- SOX2 (SRY-box transcription factor 2)
- MSI1 (musashi RNA binding protein 1)
- TOP2A (DNA topoisomerase II alpha)
- SOX4 (SRY-box transcription factor 4)
- DCX (doublecortin)
- OLIG2 (oligodendrocyte transcription factor 2)
- MKI67 (marker of proliferation Ki-67)
- UBE2C (ubiquitin conjugating enzyme E2 C)
- SLITRK6 (SLIT and NTRK like family member 6)
- SOX1 (SRY-box transcription factor 1)
- MAP2 (microtubule associated protein 2)
- NGFR (nerve growth factor receptor)
